# neuron fate commitment (GO:0048663)

Organism: Mus musculus
Source: miEAA, GO Annotations indirect mature

microRNAs (104):
mmu-let-7b-5p mmu-miR-106b-5p mmu-miR-1187 mmu-miR-1192 mmu-miR-1198-5p mmu-miR-122-5p mmu-miR-124-3p mmu-miR-1264-3p mmu-miR-126a-3p mmu-miR-126a-5p mmu-miR-128-3p mmu-miR-134-5p mmu-miR-136-5p mmu-miR-138-5p mmu-miR-139-5p mmu-miR-140-5p mmu-miR-141-3p mmu-miR-145a-5p mmu-miR-146a-3p mmu-miR-146a-5p mmu-miR-146b-5p mmu-miR-148a-3p mmu-miR-15a-5p mmu-miR-17-5p mmu-miR-181a-5p
mmu-miR-181d-5p mmu-miR-18a-5p mmu-miR-1912-3p mmu-miR-199a-3p mmu-miR-199a-5p mmu-miR-19b-3p mmu-miR-1a-3p mmu-miR-200a-3p mmu-miR-200c-3p mmu-miR-206-3p mmu-miR-20a-5p mmu-miR-210-3p mmu-miR-2136 mmu-miR-216b-5p mmu-miR-21a-5p mmu-miR-23a-3p mmu-miR-23b-3p mmu-miR-24-3p mmu-miR-26a-5p mmu-miR-27a-3p mmu-miR-27b-3p mmu-miR-297a-5p mmu-miR-297b-3p mmu-miR-29b-3p mmu-miR-301b-3p
mmu-miR-30c-5p mmu-miR-31-5p mmu-miR-324-3p mmu-miR-335-3p mmu-miR-340-5p mmu-miR-342-3p mmu-miR-344d-3p mmu-miR-344e-3p mmu-miR-34a-3p mmu-miR-34a-5p mmu-miR-34c-5p mmu-miR-362-5p mmu-miR-377-3p mmu-miR-380-3p mmu-miR-3963 mmu-miR-410-3p mmu-miR-425-5p mmu-miR-450b-5p mmu-miR-452-5p mmu-miR-466a-3p mmu-miR-466a-5p mmu-miR-466d-3p mmu-miR-466d-5p mmu-miR-466e-3p mmu-miR-466e-5p
mmu-miR-466f-3p mmu-miR-466i-5p mmu-miR-466k mmu-miR-466l-3p mmu-miR-466l-5p mmu-miR-466n-3p mmu-miR-466p-5p mmu-miR-467f mmu-miR-467g mmu-miR-486a-5p mmu-miR-495-3p mmu-miR-511-3p mmu-miR-5110 mmu-miR-541-5p mmu-miR-568 mmu-miR-669a-3-3p mmu-miR-669a-3p mmu-miR-669f-3p mmu-miR-669m-3p mmu-miR-669o-3p mmu-miR-672-5p mmu-miR-687 mmu-miR-694 mmu-miR-709 mmu-miR-741-3p
mmu-miR-7a-5p mmu-miR-7b-5p mmu-miR-9-5p mmu-miR-98-5p
